Organism: Rattus norvegicus
Source: Gene Ontology annotations
Aspect: biological process
Evidence codes: IBA biological aspect of ancestor; ISS sequence or structural similarity

Genes annotated directly (1):
- Sh3bp4 (SH3-domain binding protein 4): involved in, ISS; IBA

Genes annotated directly: involved in, ISS (5):
- Arfgef1 (ARF guanine nucleotide exchange factor 1)
- Plxnb3 (plexin B3)
- Dab2ip (DAB2 interacting protein)
- Arl2
- Tmed2 (transmembrane p24 trafficking protein 2)

GO term: negative regulation of GTPase activity
Any process that stops or reduces the rate of GTP hydrolysis by a GTPase.
Identifier: GO:0034260
Synonyms: down regulation of GTPase activity; down-regulation of GTPase activity; downregulation of GTPase activity; negative regulation of guanosinetriphosphatase activity
Parent terms: is a regulation of GTPase activity; is a negative regulation of biological process; is a negative regulation of hydrolase activity
